microRNA set: histamine secretion (GO:0001821)
Species: Mus musculus
Database: miEAA, GO Annotations indirect mature

microRNAs (9):
- mmu-miR-105
- mmu-miR-1933-3p
- mmu-miR-223-3p
- mmu-miR-3074-2-3p
- mmu-miR-324-3p
- mmu-miR-431-5p
- mmu-miR-669e-5p
- mmu-miR-677-5p
- mmu-miR-706
